# metalloaminopeptidase activity (GO:0070006)

Organism: Caenorhabditis elegans
Source: WormEnrichr library GO Molecular Function 2018
Set type: genes annotated to a Gene Ontology molecular function

Genes (13):
- R03G8.6 (Aminopeptidase)
- Y53F4B.20 (Aminopeptidase)
- T12E12.6 (Peptidase_M1 domain-containing protein)
- AC3.5 (Aminopeptidase;Aminopeptidase-like protein AC3.5)
- anp-1 (Aminopeptidase)
- R03G8.4 (pseudo)
- F49B2.6 (Aminopeptidase)
- app-1 (Xaa-Pro aminopeptidase app-1)
- pam-1 (Puromycin-sensitive aminopeptidase)
- Y42A5A.1 (Aminopeptidase)
- Y67D8C.9 (Aminopeptidase)
- dnpp-1 (Aspartyl aminopeptidase)
- T16G12.1 (Putative aminopeptidase-2)
